Disease: spondylocostal dysostosis 3, autosomal recessive
Species: Homo sapiens
Database: GenCC gene-disease validity submissions
Identifier: MONDO:0012349

Genes (1):
- LFNG (LFNG O-fucosylpeptide 3-beta-N-acetylglucosaminyltransferase): moderate (autosomal recessive, Ambry Genetics); strong (autosomal recessive, Labcorp Genetics (formerly Invitae)) PMID:9690472 PMID:16385447; definitive (autosomal recessive, G2P) PMID:16385447; strong (autosomal recessive, PanelApp Australia) PMID:9690472 PMID:9690473
